HPO Gene-Disease Associations
Organism: Homo sapiens
Source: Harmonizome
Phenotype-causing gene mutations of human phenotypes from disease knowledgebases

KANSL1, NEFL (hypotrophy of the small hand muscles)
LMNA, ZMPSTE24 (acroosteolysis of distal phalanges (feet))
IHH (thin proximal phalanges with broad epiphyses of the hand; removed the logical def: 'has part' some (('decreased thickness' and ('inheres in' some 'proximal phalanx of manus') and ('has modifier' some abnormal)) and ('has part' some ('increased width' and ('inheres in' some 'epiphysis of proximal phalanx of manus'))) and ('has modifier' some abnormal)) (Human Phenotype Ontology, HP_0006213))
ODAPH, ENAM, PHEX, WDR72 (hypomineralization of enamel; A decreased amount of enamel mineralization. (Human Phenotype Ontology, HP_0006285))
LMNA (increased adipose tissue; An increase in adipose tissue mass by hyperplastic growth (increase in the number of adipocytes) or by hypertrophic growth (increase in the size of adipocytes occurring primarily by lipid accumulation within the cell). (Human Phenotype Ontology, HP_0009126))
ACVRL1, ENG, GLA, SMARCAL1 (transient ischemic attack)
HOXD13, IHH, LMX1B, NOG, RBBP8, TPM2 (absent distal interphalangeal creases; Absence of the distal interphalangeal flexion creases of the fingers. (Human Phenotype Ontology, HP_0001032))
SALL4 (pectoralis major hypoplasia; Underdevelopment of the pectoralis major. (Human Phenotype Ontology, HP_0008953))
KIF11 (chorioretinal dysplasia; Abnormal development of the choroid and retina. (Human Phenotype Ontology, HP_0007731))
CNTN1, FLNA, MOGS, PTF1A (overlapping fingers; A finger resting on the dorsal surface of an adjacent digit when the hand is at rest. (Human Phenotype Ontology, HP_0010557))
CANT1 (partial duplication of the distal phalanx of the hallux)
MYH7, TRPV4 (amyotrophy involving the shoulder musculature)
B4GALT7 (palmoplantar cutis gyrata; Cutis gyrata of palms and soles. (Human Phenotype Ontology, HP_0007469))
COL2A1, FLNB (club-shaped proximal femur; An abnormal conformation of the femur that becomes gradually enlarged towards the proximal end. This feature affects the proximal femoral metaphysis and epiphysis. (Human Phenotype Ontology, HP_0006406))
CRTAP (multiple rib fractures; More than one fracture of the ribs. (Human Phenotype Ontology, HP_0006640))
C5, CFI, IL2RG (recurrent meningitis; An increased susceptibility to meningitis as manifested by a medical history of recurrent episodes of meningitis. (Human Phenotype Ontology, HP_0006946))
COL2A1 (aplasia/hypoplasia of the 4th finger; A small/hypoplastic or absent/aplastic 4th (ring) finger. (Human Phenotype Ontology, HP_0009272))
ALX3, ANKRD11, ATRX (widely-spaced maxillary central incisors; Increased distance between the maxillary central permanent incisor tooth. (Human Phenotype Ontology, HP_0001566))
ALDH3A2 (opacification of the corneal epithelium; Lack of transparency of the corneal epithelium. (Human Phenotype Ontology, HP_0007727))
C1QTNF5, PRPH2, ROM1 (adult-onset night blindness; Inability to see well at night or in poor light with onset in adulthood. (Human Phenotype Ontology, HP_0007830))
NBAS (nonprogressive visual loss)
EDN3, EDNRB, MITF, PAX3, SOX10 (white eyebrow; White color (lack of pigmentation) of the eyebrow. (Human Phenotype Ontology, HP_0002226))
MOCS1 (absent urinary urothione; Lack of urothione (the urinary metabolite of molybdenum cofactor) in the urine. (Human Phenotype Ontology, HP_0003606))
KIF22 (delayed phalangeal epiphyseal ossification; Delay in the process of formation and maturation of the epiphysis of one or more phalanx. (Human Phenotype Ontology, HP_0006016))
EMD, LMNA (decreased cervical spine flexion due to contractures of posterior cervical muscles)
KCNJ1, SLC12A1 (low-to-normal blood pressure)
KAT6B (hypoplastic inferior pubic rami)
CYP7B1, POLG (impaired distal proprioception; A loss or impairment of the sensation of the relative position of parts of the body and joint position occuring at distal joints. (Human Phenotype Ontology, HP_0006858))
ADA, DCLRE1C (aplasia of the thymus; Absence of the thymus. (Human Phenotype Ontology, HP_0005359))
SLC4A4 (increased red cell osmotic resistance)
